# protein localization to ciliary transition zone

Organism: Gallus gallus
Source: Gene Ontology annotations
Aspect: biological process
Evidence codes: IBA biological aspect of ancestor; IEA electronic annotation

A process in which a protein is transported to, or maintained in, a location within a ciliary transition zone.

Genes annotated directly (5):
- TCTN1 (tectonic family member 1): involved in, IBA; IEA
- CC2D2A (coiled-coil and C2 domain containing 2A): involved in, IBA; IEA
- TCTN2 (tectonic family member 2): involved in, IBA; IEA
- NPHP4 (nephrocystin 4): involved in, IBA
- MAPK15 (mitogen-activated protein kinase 15): involved in, IEA

Further genes annotated to more specific terms (1):
SPATA7

Identifier: GO:1904491
Synonyms: protein localisation in ciliary transition zone; protein localisation to ciliary transition zone; protein localization in ciliary transition zone
Parent terms: is a protein localization to cilium
Child terms with annotated genes: protein localization to photoreceptor connecting cilium (1)
